Organism: Homo sapiens
Source: miEAA, HMDD precursor

microRNAs (12):
hsa-mir-513a-2, hsa-mir-181a-2, hsa-mir-509-1, hsa-mir-146b, hsa-mir-34c, hsa-mir-513a-1, hsa-mir-122, hsa-mir-509-3, hsa-mir-27b, hsa-mir-151a, hsa-mir-374b, hsa-mir-509-2

microRNA set: Asthenozoospermia
